TIMM10
Homo sapiens, miEAA, NPInter mature

microRNAs (19):
- hsa-miR-23a-3p
- hsa-miR-1284
- hsa-miR-410-3p
- hsa-miR-23b-3p
- hsa-miR-199b-3p
- hsa-miR-362-3p
- hsa-miR-125b-5p
- hsa-miR-2277-3p
- hsa-miR-665
- hsa-miR-329-3p
- hsa-miR-412-3p
- hsa-miR-888-3p
- hsa-miR-125b-2-3p
- hsa-miR-145-3p
- hsa-miR-130a-3p
- hsa-miR-466
- hsa-miR-199a-3p
- hsa-miR-4302
- hsa-miR-499a-3p
